Organism: Homo sapiens
Source: miRecords validated targets

Validated targets (10):
- RUNX1 (RUNX family transcription factor 1): PMID 17589498
- BCL2L11 (BCL2 like 11): PMID 20299512
- MEF2D (myocyte enhancer factor 2D): PMID 19666108
- JAK1 (Janus kinase 1): PMID 20299512
- BCL2 (BCL2 apoptosis regulator): PMID 19666108
- BMPRII: PMID 19390056
- CXCL8 (C-X-C motif chemokine ligand 8): PMID 20406904
- MAP3K12 (mitogen-activated protein kinase kinase kinase 12): PMID 19666108
- CCND1 (cyclin D1): PMID 18695042, 19823025
- E2F1 (E2F transcription factor 1): PMID 15944709

microRNA: hsa-miR-20a
